# negative regulation of stress-activated MAPK cascade (GO:0032873)

Organism: Homo sapiens
Source: miEAA, GO Annotations indirect mature

microRNAs (276):
hsa-let-7a-5p, hsa-let-7b-5p, hsa-let-7c-3p, hsa-let-7c-5p, hsa-let-7d-5p, hsa-let-7e-5p, hsa-let-7f-5p, hsa-let-7g-5p, hsa-let-7i-5p, hsa-miR-1-3p, hsa-miR-106b-3p, hsa-miR-106b-5p, hsa-miR-107, hsa-miR-1184, hsa-miR-1200, hsa-miR-1226-3p, hsa-miR-1248, hsa-miR-1249-5p, hsa-miR-1251-5p, hsa-miR-1252-5p, hsa-miR-1253, hsa-miR-125a-3p, hsa-miR-125a-5p, hsa-miR-126-5p, hsa-miR-1271-5p,
hsa-miR-129-2-3p, hsa-miR-1294, hsa-miR-1304-5p, hsa-miR-1307-3p, hsa-miR-130a-3p, hsa-miR-130b-5p, hsa-miR-132-3p, hsa-miR-132-5p, hsa-miR-133a-3p, hsa-miR-133b, hsa-miR-134-5p, hsa-miR-135a-5p, hsa-miR-135b-5p, hsa-miR-145-5p, hsa-miR-148a-3p, hsa-miR-148a-5p, hsa-miR-149-5p, hsa-miR-151a-5p, hsa-miR-153-3p, hsa-miR-155-5p, hsa-miR-15a-5p, hsa-miR-15b-5p, hsa-miR-16-2-3p, hsa-miR-16-5p, hsa-miR-17-3p,
hsa-miR-17-5p, hsa-miR-182-5p, hsa-miR-1827, hsa-miR-183-5p, hsa-miR-184, hsa-miR-185-5p, hsa-miR-186-3p, hsa-miR-186-5p, hsa-miR-18a-3p, hsa-miR-18a-5p, hsa-miR-1914-3p, hsa-miR-194-5p, hsa-miR-195-3p, hsa-miR-196a-5p, hsa-miR-196b-5p, hsa-miR-197-3p, hsa-miR-1976, hsa-miR-19a-3p, hsa-miR-19b-1-5p, hsa-miR-19b-2-5p, hsa-miR-200c-3p, hsa-miR-204-5p, hsa-miR-20a-5p, hsa-miR-21-5p, hsa-miR-212-3p,
hsa-miR-215-3p, hsa-miR-216b-3p, hsa-miR-216b-5p, hsa-miR-218-5p, hsa-miR-222-3p, hsa-miR-223-3p, hsa-miR-23a-3p, hsa-miR-24-1-5p, hsa-miR-24-3p, hsa-miR-25-3p, hsa-miR-25-5p, hsa-miR-2682-5p, hsa-miR-26a-5p, hsa-miR-26b-5p, hsa-miR-27a-3p, hsa-miR-27b-3p, hsa-miR-29a-3p, hsa-miR-29b-3p, hsa-miR-302a-5p, hsa-miR-30a-3p, hsa-miR-30c-1-3p, hsa-miR-30c-5p, hsa-miR-30d-3p, hsa-miR-30d-5p, hsa-miR-30e-3p,
hsa-miR-31-3p, hsa-miR-3117-5p, hsa-miR-3123, hsa-miR-3133, hsa-miR-3148, hsa-miR-3157-5p, hsa-miR-3159, hsa-miR-3177-5p, hsa-miR-3200-3p, hsa-miR-320a-3p, hsa-miR-320b, hsa-miR-323a-3p, hsa-miR-323a-5p, hsa-miR-324-3p, hsa-miR-324-5p, hsa-miR-329-3p, hsa-miR-335-5p, hsa-miR-339-3p, hsa-miR-33a-5p, hsa-miR-33b-5p, hsa-miR-342-5p, hsa-miR-34a-3p, hsa-miR-34a-5p, hsa-miR-34b-3p, hsa-miR-34b-5p,
hsa-miR-34c-3p, hsa-miR-34c-5p, hsa-miR-3614-5p, hsa-miR-362-3p, hsa-miR-363-5p, hsa-miR-370-3p, hsa-miR-371a-3p, hsa-miR-373-3p, hsa-miR-375-3p, hsa-miR-376a-3p, hsa-miR-377-5p, hsa-miR-378a-3p, hsa-miR-3907, hsa-miR-3919, hsa-miR-3925-5p, hsa-miR-3941, hsa-miR-423-5p, hsa-miR-4282, hsa-miR-4289, hsa-miR-429, hsa-miR-4299, hsa-miR-4316, hsa-miR-4324, hsa-miR-4418, hsa-miR-4426,
hsa-miR-4432, hsa-miR-4456, hsa-miR-4471, hsa-miR-449a, hsa-miR-449c-5p, hsa-miR-4510, hsa-miR-451a, hsa-miR-455-3p, hsa-miR-4647, hsa-miR-4651, hsa-miR-4662a-3p, hsa-miR-4662b, hsa-miR-4664-5p, hsa-miR-4668-5p, hsa-miR-4677-3p, hsa-miR-4691-3p, hsa-miR-4699-3p, hsa-miR-4724-5p, hsa-miR-4733-5p, hsa-miR-4753-3p, hsa-miR-4762-5p, hsa-miR-4797-5p, hsa-miR-4802-3p, hsa-miR-486-5p, hsa-miR-487b-3p,
hsa-miR-494-3p, hsa-miR-499a-3p, hsa-miR-499b-3p, hsa-miR-5000-5p, hsa-miR-509-3-5p, hsa-miR-509-5p, hsa-miR-512-5p, hsa-miR-513a-3p, hsa-miR-513c-5p, hsa-miR-514a-3p, hsa-miR-514b-3p, hsa-miR-514b-5p, hsa-miR-516a-5p, hsa-miR-517-5p, hsa-miR-518d-5p, hsa-miR-518e-5p, hsa-miR-518f-5p, hsa-miR-5194, hsa-miR-5197-5p, hsa-miR-519a-5p, hsa-miR-519b-5p, hsa-miR-519c-5p, hsa-miR-520c-5p, hsa-miR-520g-3p, hsa-miR-520g-5p,
hsa-miR-520h, hsa-miR-522-5p, hsa-miR-523-5p, hsa-miR-526a-5p, hsa-miR-544b, hsa-miR-548ac, hsa-miR-548at-3p, hsa-miR-548au-3p, hsa-miR-548ay-3p, hsa-miR-548bb-3p, hsa-miR-548d-3p, hsa-miR-548h-3p, hsa-miR-548q, hsa-miR-548v, hsa-miR-548z, hsa-miR-561-3p, hsa-miR-562, hsa-miR-570-3p, hsa-miR-586, hsa-miR-593-5p, hsa-miR-599, hsa-miR-603, hsa-miR-6068, hsa-miR-608, hsa-miR-6086,
hsa-miR-610, hsa-miR-622, hsa-miR-630, hsa-miR-6500-3p, hsa-miR-6507-3p, hsa-miR-651-3p, hsa-miR-6515-5p, hsa-miR-655-5p, hsa-miR-671-5p, hsa-miR-6715a-3p, hsa-miR-6737-5p, hsa-miR-6738-5p, hsa-miR-6745, hsa-miR-6747-5p, hsa-miR-6750-5p, hsa-miR-6765-5p, hsa-miR-6782-5p, hsa-miR-6783-5p, hsa-miR-6797-5p, hsa-miR-6809-3p, hsa-miR-6812-5p, hsa-miR-6819-5p, hsa-miR-6822-5p, hsa-miR-6830-5p, hsa-miR-6845-3p,
hsa-miR-6880-5p, hsa-miR-6890-5p, hsa-miR-7-5p, hsa-miR-744-5p, hsa-miR-760, hsa-miR-7847-3p, hsa-miR-7978, hsa-miR-8059, hsa-miR-8074, hsa-miR-8087, hsa-miR-8485, hsa-miR-876-3p, hsa-miR-889-5p, hsa-miR-9-3p, hsa-miR-9-5p, hsa-miR-92a-1-5p, hsa-miR-92a-2-5p, hsa-miR-92a-3p, hsa-miR-92b-3p, hsa-miR-93-5p, hsa-miR-935, hsa-miR-940, hsa-miR-941, hsa-miR-942-5p, hsa-miR-96-5p,
hsa-miR-98-5p
